signal peptidase activity
Canis lupus familiaris, Gene Ontology annotations

An endopeptidase that cleaves a hydrophobic, N-terminal signal or leader sequences from mitochondrial, secreted and periplasmic proteins.

Identifier: GO:0009003
Parent terms: is a endopeptidase activity
Aspect: molecular function
Evidence codes: EXP inferred from experiment; IEA electronic annotation

Genes annotated directly (4):
- FURIN (furin, paired basic amino acid cleaving enzyme): enables, IEA
- PMPCB (peptidase, mitochondrial processing subunit beta): enables, IEA
- SEC11A (SEC11 homolog A, signal peptidase complex subunit): enables, EXP PMID:14559916; EXP PMID:3511473; IEA
- SEC11C (SEC11 homolog C, signal peptidase complex subunit): enables, EXP PMID:14559916; EXP PMID:3511473; IEA
